# CNDP1

Organism: Homo sapiens
Source: Enrichr library BioPlex 2017
Set type: proteins that physically interact with the named protein or belong to its complex
Resource: http://bioplex.hms.harvard.edu/

Genes (11):
CNDP2, COX7A2, ESR1, HSP90AB4P, MANEA, PIGM, POTEF, RAB3B, SLC16A10, SLC25A16, SLC25A6
